# KRAS Signaling

Organism: Homo sapiens
Source: Enrichr library Elsevier Pathway Collection
Set type: genes taking part in a curated pathway
Resource: http://www.transgene.ru/disease-pathways/

Genes (35):
AKT1, BCL2L1, BRAF, FDFT1, FNTA, GGPS1, ICMT, KRAS, LMNB1, MAP2K1, MAPK11, MAPK14, MAPKAP1, NF1, PDPK1, PGGT1B, RAF1, RALA, RALBP1, RALGDS, RAP1GDS1, RASA1, RASAL1, RASGRF2, RASGRP1,
RASGRP2, RASSF1, RASSF3, RASSF5, RASSF6, RCE1, RIN2, SIRT2, SOS1, SPRY2
